Organism: Homo sapiens
Source: miEAA, KEGG mature

microRNAs (1444):
hsa-let-7a-2-3p, hsa-let-7a-5p, hsa-let-7b-5p, hsa-let-7c-3p, hsa-let-7c-5p, hsa-let-7d-5p, hsa-let-7e-3p, hsa-let-7e-5p, hsa-let-7f-5p, hsa-let-7g-3p, hsa-let-7g-5p, hsa-let-7i-5p, hsa-miR-1-3p, hsa-miR-1-5p, hsa-miR-100-3p, hsa-miR-100-5p, hsa-miR-101-3p, hsa-miR-103a-2-5p, hsa-miR-103a-3p, hsa-miR-105-5p, hsa-miR-106a-3p, hsa-miR-106a-5p, hsa-miR-106b-5p, hsa-miR-107, hsa-miR-10a-5p,
hsa-miR-10b-5p, hsa-miR-1178-3p, hsa-miR-1183, hsa-miR-1185-5p, hsa-miR-1193, hsa-miR-1197, hsa-miR-1199-3p, hsa-miR-1199-5p, hsa-miR-1200, hsa-miR-1202, hsa-miR-1206, hsa-miR-1207-3p, hsa-miR-1207-5p, hsa-miR-1208, hsa-miR-122-3p, hsa-miR-122-5p, hsa-miR-1224-3p, hsa-miR-1225-3p, hsa-miR-1226-3p, hsa-miR-1227-5p, hsa-miR-1228-3p, hsa-miR-1233-3p, hsa-miR-1233-5p, hsa-miR-1237-3p, hsa-miR-1238-3p,
hsa-miR-124-3p, hsa-miR-124-5p, hsa-miR-1244, hsa-miR-1245b-3p, hsa-miR-1245b-5p, hsa-miR-1246, hsa-miR-1247-3p, hsa-miR-1249-3p, hsa-miR-1249-5p, hsa-miR-1252-3p, hsa-miR-1252-5p, hsa-miR-1255a, hsa-miR-1255b-2-3p, hsa-miR-1255b-5p, hsa-miR-125a-3p, hsa-miR-125a-5p, hsa-miR-125b-2-3p, hsa-miR-125b-5p, hsa-miR-126-3p, hsa-miR-126-5p, hsa-miR-1260a, hsa-miR-1260b, hsa-miR-1262, hsa-miR-1265, hsa-miR-1266-5p,
hsa-miR-1267, hsa-miR-1268a, hsa-miR-1268b, hsa-miR-127-3p, hsa-miR-127-5p, hsa-miR-1270, hsa-miR-1273h-5p, hsa-miR-1276, hsa-miR-1277-5p, hsa-miR-128-1-5p, hsa-miR-128-2-5p, hsa-miR-128-3p, hsa-miR-1281, hsa-miR-1282, hsa-miR-1285-3p, hsa-miR-1285-5p, hsa-miR-1288-5p, hsa-miR-129-5p, hsa-miR-1294, hsa-miR-1295b-3p, hsa-miR-1295b-5p, hsa-miR-1296-5p, hsa-miR-1297, hsa-miR-1298-5p, hsa-miR-1299,
hsa-miR-1301-3p, hsa-miR-1303, hsa-miR-1304-3p, hsa-miR-1304-5p, hsa-miR-1305, hsa-miR-1306-3p, hsa-miR-1306-5p, hsa-miR-1307-3p, hsa-miR-130a-3p, hsa-miR-130b-3p, hsa-miR-130b-5p, hsa-miR-132-3p, hsa-miR-1322, hsa-miR-133a-3p, hsa-miR-133a-5p, hsa-miR-133b, hsa-miR-134-5p, hsa-miR-1343-3p, hsa-miR-1343-5p, hsa-miR-135a-5p, hsa-miR-135b-5p, hsa-miR-136-5p, hsa-miR-137-3p, hsa-miR-138-1-3p, hsa-miR-138-2-3p,
hsa-miR-138-5p, hsa-miR-139-3p, hsa-miR-139-5p, hsa-miR-140-5p, hsa-miR-141-3p, hsa-miR-141-5p, hsa-miR-142-3p, hsa-miR-142-5p, hsa-miR-143-3p, hsa-miR-143-5p, hsa-miR-144-3p, hsa-miR-145-5p, hsa-miR-1468-5p, hsa-miR-146a-3p, hsa-miR-146a-5p, hsa-miR-146b-3p, hsa-miR-146b-5p, hsa-miR-1470, hsa-miR-148a-3p, hsa-miR-148a-5p, hsa-miR-148b-3p, hsa-miR-149-3p, hsa-miR-149-5p, hsa-miR-150-5p, hsa-miR-151a-3p,
hsa-miR-151a-5p, hsa-miR-151b, hsa-miR-152-3p, hsa-miR-153-3p, hsa-miR-154-3p, hsa-miR-154-5p, hsa-miR-155-3p, hsa-miR-155-5p, hsa-miR-15a-5p, hsa-miR-15b-5p, hsa-miR-16-1-3p, hsa-miR-16-5p, hsa-miR-17-3p, hsa-miR-17-5p, hsa-miR-181a-5p, hsa-miR-181b-2-3p, hsa-miR-181b-3p, hsa-miR-181b-5p, hsa-miR-181c-5p, hsa-miR-181d-5p, hsa-miR-182-5p, hsa-miR-1827, hsa-miR-183-3p, hsa-miR-183-5p, hsa-miR-184,
hsa-miR-185-3p, hsa-miR-185-5p, hsa-miR-186-3p, hsa-miR-186-5p, hsa-miR-188-3p, hsa-miR-188-5p, hsa-miR-18a-3p, hsa-miR-18a-5p, hsa-miR-18b-3p, hsa-miR-18b-5p, hsa-miR-1908-3p, hsa-miR-1908-5p, hsa-miR-1909-3p, hsa-miR-1909-5p, hsa-miR-190a-3p, hsa-miR-191-5p, hsa-miR-1910-3p, hsa-miR-1911-5p, hsa-miR-1912-3p, hsa-miR-1913, hsa-miR-1914-3p, hsa-miR-1915-3p, hsa-miR-192-3p, hsa-miR-192-5p, hsa-miR-193a-3p,
hsa-miR-193a-5p, hsa-miR-193b-3p, hsa-miR-193b-5p, hsa-miR-195-5p, hsa-miR-196a-5p, hsa-miR-196b-3p, hsa-miR-196b-5p, hsa-miR-197-3p, hsa-miR-1976, hsa-miR-199a-3p, hsa-miR-199a-5p, hsa-miR-199b-3p, hsa-miR-199b-5p, hsa-miR-19a-3p, hsa-miR-19b-3p, hsa-miR-200a-3p, hsa-miR-200b-3p, hsa-miR-200b-5p, hsa-miR-200c-3p, hsa-miR-202-3p, hsa-miR-203a-3p, hsa-miR-203a-5p, hsa-miR-204-3p, hsa-miR-204-5p, hsa-miR-205-5p,
hsa-miR-2054, hsa-miR-206, hsa-miR-208a-3p, hsa-miR-208b-3p, hsa-miR-20a-3p, hsa-miR-20a-5p, hsa-miR-20b-5p, hsa-miR-21-5p, hsa-miR-211-3p, hsa-miR-211-5p, hsa-miR-2110, hsa-miR-2113, hsa-miR-2114-5p, hsa-miR-2115-3p, hsa-miR-2116-3p, hsa-miR-2117, hsa-miR-212-3p, hsa-miR-212-5p, hsa-miR-214-3p, hsa-miR-214-5p, hsa-miR-215-3p, hsa-miR-215-5p, hsa-miR-216a-3p, hsa-miR-216b-5p, hsa-miR-217-5p,
hsa-miR-218-1-3p, hsa-miR-218-5p, hsa-miR-219a-2-3p, hsa-miR-219a-5p, hsa-miR-219b-3p, hsa-miR-219b-5p, hsa-miR-22-3p, hsa-miR-221-3p, hsa-miR-221-5p, hsa-miR-222-3p, hsa-miR-222-5p, hsa-miR-223-3p, hsa-miR-223-5p, hsa-miR-224-3p, hsa-miR-224-5p, hsa-miR-2276-3p, hsa-miR-2278, hsa-miR-2355-3p, hsa-miR-2392, hsa-miR-23a-3p, hsa-miR-23a-5p, hsa-miR-23b-3p, hsa-miR-23b-5p, hsa-miR-24-3p, hsa-miR-2467-3p,
hsa-miR-2467-5p, hsa-miR-25-3p, hsa-miR-25-5p, hsa-miR-2681-5p, hsa-miR-26a-5p, hsa-miR-26b-5p, hsa-miR-27a-3p, hsa-miR-27a-5p, hsa-miR-27b-3p, hsa-miR-28-5p, hsa-miR-2861, hsa-miR-296-3p, hsa-miR-297, hsa-miR-298, hsa-miR-29a-3p, hsa-miR-29a-5p, hsa-miR-29b-1-5p, hsa-miR-29b-2-5p, hsa-miR-29b-3p, hsa-miR-29c-3p, hsa-miR-301a-3p, hsa-miR-301b-3p, hsa-miR-302a-3p, hsa-miR-302a-5p, hsa-miR-302b-3p,
hsa-miR-302b-5p, hsa-miR-302c-3p, hsa-miR-302c-5p, hsa-miR-302d-3p, hsa-miR-302d-5p, hsa-miR-302e, hsa-miR-302f, hsa-miR-3064-3p, hsa-miR-3074-5p, hsa-miR-30a-3p, hsa-miR-30a-5p, hsa-miR-30b-3p, hsa-miR-30b-5p, hsa-miR-30c-5p, hsa-miR-30d-3p, hsa-miR-30d-5p, hsa-miR-30e-3p, hsa-miR-30e-5p, hsa-miR-31-3p, hsa-miR-31-5p, hsa-miR-3119, hsa-miR-3120-3p, hsa-miR-3120-5p, hsa-miR-3121-3p, hsa-miR-3122,
hsa-miR-3123, hsa-miR-3124-3p, hsa-miR-3125, hsa-miR-3126-5p, hsa-miR-3128, hsa-miR-3129-5p, hsa-miR-3130-5p, hsa-miR-3134, hsa-miR-3135b, hsa-miR-3142, hsa-miR-3143, hsa-miR-3145-3p, hsa-miR-3148, hsa-miR-3150a-3p, hsa-miR-3150b-3p, hsa-miR-3151-3p, hsa-miR-3153, hsa-miR-3155a, hsa-miR-3155b, hsa-miR-3157-3p, hsa-miR-3157-5p, hsa-miR-3158-5p, hsa-miR-3160-3p, hsa-miR-3160-5p, hsa-miR-3161,
hsa-miR-3162-3p, hsa-miR-3163, hsa-miR-3170, hsa-miR-3173-3p, hsa-miR-3177-3p, hsa-miR-3177-5p, hsa-miR-3179, hsa-miR-3180-5p, hsa-miR-3182, hsa-miR-3183, hsa-miR-3185, hsa-miR-3187-3p, hsa-miR-3187-5p, hsa-miR-3188, hsa-miR-3189-3p, hsa-miR-3190-3p, hsa-miR-3191-5p, hsa-miR-3192-3p, hsa-miR-3192-5p, hsa-miR-3194-3p, hsa-miR-3194-5p, hsa-miR-3198, hsa-miR-3199, hsa-miR-32-5p, hsa-miR-3201,
hsa-miR-3202, hsa-miR-320a-3p, hsa-miR-320b, hsa-miR-320c, hsa-miR-320d, hsa-miR-323b-5p, hsa-miR-324-3p, hsa-miR-324-5p, hsa-miR-326, hsa-miR-329-3p, hsa-miR-330-5p, hsa-miR-331-3p, hsa-miR-331-5p, hsa-miR-335-3p, hsa-miR-335-5p, hsa-miR-338-3p, hsa-miR-338-5p, hsa-miR-33b-3p, hsa-miR-33b-5p, hsa-miR-340-3p, hsa-miR-340-5p, hsa-miR-342-3p, hsa-miR-342-5p, hsa-miR-345-5p, hsa-miR-346,
hsa-miR-34a-5p, hsa-miR-34b-3p, hsa-miR-34c-3p, hsa-miR-34c-5p, hsa-miR-3529-3p, hsa-miR-3605-5p, hsa-miR-3606-3p, hsa-miR-3609, hsa-miR-361-5p, hsa-miR-3612, hsa-miR-3613-3p, hsa-miR-3614-3p, hsa-miR-3614-5p, hsa-miR-3615, hsa-miR-3616-3p, hsa-miR-3616-5p, hsa-miR-3619-3p, hsa-miR-3619-5p, hsa-miR-362-3p, hsa-miR-3622a-3p, hsa-miR-3622b-3p, hsa-miR-3622b-5p, hsa-miR-363-3p, hsa-miR-363-5p, hsa-miR-3646,
hsa-miR-3649, hsa-miR-3650, hsa-miR-3652, hsa-miR-3655, hsa-miR-3658, hsa-miR-3659, hsa-miR-365a-3p, hsa-miR-365a-5p, hsa-miR-365b-3p, hsa-miR-365b-5p, hsa-miR-3661, hsa-miR-3662, hsa-miR-3664-3p, hsa-miR-3665, hsa-miR-3666, hsa-miR-367-3p, hsa-miR-367-5p, hsa-miR-3671, hsa-miR-3672, hsa-miR-3674, hsa-miR-3678-3p, hsa-miR-3678-5p, hsa-miR-3679-5p, hsa-miR-3681-3p, hsa-miR-3682-5p,
hsa-miR-3684, hsa-miR-3685, hsa-miR-3688-5p, hsa-miR-3689a-3p, hsa-miR-3689a-5p, hsa-miR-3689b-3p, hsa-miR-3689b-5p, hsa-miR-3689c, hsa-miR-3689d, hsa-miR-3689e, hsa-miR-3689f, hsa-miR-369-3p, hsa-miR-3690, hsa-miR-3692-5p, hsa-miR-370-3p, hsa-miR-371a-3p, hsa-miR-371b-3p, hsa-miR-371b-5p, hsa-miR-372-3p, hsa-miR-373-3p, hsa-miR-374a-3p, hsa-miR-374a-5p, hsa-miR-374b-5p, hsa-miR-375-3p, hsa-miR-376a-3p,
hsa-miR-376b-3p, hsa-miR-376c-3p, hsa-miR-377-5p, hsa-miR-378a-3p, hsa-miR-378a-5p, hsa-miR-378b, hsa-miR-378c, hsa-miR-378d, hsa-miR-378e, hsa-miR-378f, hsa-miR-378g, hsa-miR-378h, hsa-miR-378i, hsa-miR-379-3p, hsa-miR-380-3p, hsa-miR-382-3p, hsa-miR-383-5p, hsa-miR-384, hsa-miR-3911, hsa-miR-3912-5p, hsa-miR-3915, hsa-miR-3916, hsa-miR-3918, hsa-miR-3922-5p, hsa-miR-3924,
hsa-miR-3925-3p, hsa-miR-3925-5p, hsa-miR-3927-3p, hsa-miR-3927-5p, hsa-miR-3928-3p, hsa-miR-3929, hsa-miR-3934-5p, hsa-miR-3935, hsa-miR-3936, hsa-miR-3937, hsa-miR-3940-3p, hsa-miR-3940-5p, hsa-miR-3941, hsa-miR-3943, hsa-miR-3944-5p, hsa-miR-3945, hsa-miR-3972, hsa-miR-3973, hsa-miR-3975, hsa-miR-3976, hsa-miR-3978, hsa-miR-409-3p, hsa-miR-410-3p, hsa-miR-410-5p, hsa-miR-411-3p,
hsa-miR-411-5p, hsa-miR-412-3p, hsa-miR-421, hsa-miR-422a, hsa-miR-423-3p, hsa-miR-423-5p, hsa-miR-424-5p, hsa-miR-425-3p, hsa-miR-425-5p, hsa-miR-4252, hsa-miR-4253, hsa-miR-4254, hsa-miR-4255, hsa-miR-4256, hsa-miR-4257, hsa-miR-4258, hsa-miR-4261, hsa-miR-4262, hsa-miR-4263, hsa-miR-4270, hsa-miR-4271, hsa-miR-4272, hsa-miR-4273, hsa-miR-4274, hsa-miR-4276,
hsa-miR-4277, hsa-miR-4279, hsa-miR-4280, hsa-miR-4282, hsa-miR-4284, hsa-miR-4286, hsa-miR-4287, hsa-miR-4289, hsa-miR-429, hsa-miR-4290, hsa-miR-4291, hsa-miR-4292, hsa-miR-4293, hsa-miR-4295, hsa-miR-4297, hsa-miR-4301, hsa-miR-4305, hsa-miR-4306, hsa-miR-4307, hsa-miR-4309, hsa-miR-431-5p, hsa-miR-4310, hsa-miR-4314, hsa-miR-4316, hsa-miR-4317,
hsa-miR-4318, hsa-miR-432-3p, hsa-miR-432-5p, hsa-miR-4320, hsa-miR-4324, hsa-miR-4325, hsa-miR-4328, hsa-miR-433-3p, hsa-miR-433-5p, hsa-miR-4418, hsa-miR-4420, hsa-miR-4422, hsa-miR-4423-3p, hsa-miR-4423-5p, hsa-miR-4424, hsa-miR-4426, hsa-miR-4429, hsa-miR-4430, hsa-miR-4433a-3p, hsa-miR-4433b-3p, hsa-miR-4435, hsa-miR-4436a, hsa-miR-4436b-3p, hsa-miR-4436b-5p, hsa-miR-4437,
hsa-miR-4438, hsa-miR-4441, hsa-miR-4446-3p, hsa-miR-4446-5p, hsa-miR-4448, hsa-miR-4451, hsa-miR-4452, hsa-miR-4455, hsa-miR-4456, hsa-miR-4457, hsa-miR-4458, hsa-miR-4463, hsa-miR-4465, hsa-miR-4466, hsa-miR-4467, hsa-miR-4468, hsa-miR-4469, hsa-miR-4470, hsa-miR-4474-3p, hsa-miR-4476, hsa-miR-4477a, hsa-miR-4478, hsa-miR-448, hsa-miR-4480, hsa-miR-4482-5p,
hsa-miR-4486, hsa-miR-4487, hsa-miR-4490, hsa-miR-4495, hsa-miR-4496, hsa-miR-4499, hsa-miR-449a, hsa-miR-449b-3p, hsa-miR-449b-5p, hsa-miR-449c-5p, hsa-miR-4500, hsa-miR-4502, hsa-miR-4503, hsa-miR-4504, hsa-miR-4505, hsa-miR-4507, hsa-miR-4508, hsa-miR-4509, hsa-miR-450a-2-3p, hsa-miR-4510, hsa-miR-4511, hsa-miR-4513, hsa-miR-4514, hsa-miR-4517, hsa-miR-4518,
hsa-miR-4519, hsa-miR-451a, hsa-miR-451b, hsa-miR-452-3p, hsa-miR-452-5p, hsa-miR-4520-2-3p, hsa-miR-4520-3p, hsa-miR-4524a-5p, hsa-miR-4524b-3p, hsa-miR-4524b-5p, hsa-miR-4529-5p, hsa-miR-4530, hsa-miR-4531, hsa-miR-4533, hsa-miR-4534, hsa-miR-4537, hsa-miR-4539, hsa-miR-454-3p, hsa-miR-454-5p, hsa-miR-4540, hsa-miR-455-3p, hsa-miR-455-5p, hsa-miR-4632-3p, hsa-miR-4632-5p, hsa-miR-4635,
hsa-miR-4638-3p, hsa-miR-4638-5p, hsa-miR-4639-3p, hsa-miR-4640-5p, hsa-miR-4642, hsa-miR-4643, hsa-miR-4644, hsa-miR-4646-3p, hsa-miR-4646-5p, hsa-miR-4647, hsa-miR-4649-3p, hsa-miR-4651, hsa-miR-4653-3p, hsa-miR-4656, hsa-miR-4659a-3p, hsa-miR-4659a-5p, hsa-miR-4659b-3p, hsa-miR-4659b-5p, hsa-miR-466, hsa-miR-4660, hsa-miR-4662b, hsa-miR-4663, hsa-miR-4664-5p, hsa-miR-4666b, hsa-miR-4667-3p,
hsa-miR-4668-5p, hsa-miR-4672, hsa-miR-4674, hsa-miR-4675, hsa-miR-4676-5p, hsa-miR-4677-3p, hsa-miR-4678, hsa-miR-4679, hsa-miR-4680-3p, hsa-miR-4680-5p, hsa-miR-4681, hsa-miR-4682, hsa-miR-4685-3p, hsa-miR-4685-5p, hsa-miR-4686, hsa-miR-4687-3p, hsa-miR-4688, hsa-miR-4689, hsa-miR-4690-3p, hsa-miR-4691-3p, hsa-miR-4691-5p, hsa-miR-4692, hsa-miR-4693-3p, hsa-miR-4695-3p, hsa-miR-4697-3p,
hsa-miR-4698, hsa-miR-4701-3p, hsa-miR-4701-5p, hsa-miR-4703-3p, hsa-miR-4706, hsa-miR-4707-3p, hsa-miR-4708-3p, hsa-miR-4708-5p, hsa-miR-4709-3p, hsa-miR-4709-5p, hsa-miR-4710, hsa-miR-4711-5p, hsa-miR-4712-3p, hsa-miR-4714-3p, hsa-miR-4714-5p, hsa-miR-4715-3p, hsa-miR-4716-3p, hsa-miR-4717-3p, hsa-miR-4717-5p, hsa-miR-4719, hsa-miR-4721, hsa-miR-4722-3p, hsa-miR-4722-5p, hsa-miR-4723-3p, hsa-miR-4723-5p,
hsa-miR-4725-3p, hsa-miR-4725-5p, hsa-miR-4726-3p, hsa-miR-4726-5p, hsa-miR-4727-5p, hsa-miR-4728-5p, hsa-miR-4729, hsa-miR-4731-3p, hsa-miR-4731-5p, hsa-miR-4732-5p, hsa-miR-4733-5p, hsa-miR-4735-3p, hsa-miR-4736, hsa-miR-4738-3p, hsa-miR-4740-3p, hsa-miR-4741, hsa-miR-4742-3p, hsa-miR-4744, hsa-miR-4747-5p, hsa-miR-4749-5p, hsa-miR-4753-3p, hsa-miR-4753-5p, hsa-miR-4755-3p, hsa-miR-4755-5p, hsa-miR-4757-3p,
hsa-miR-4757-5p, hsa-miR-4760-3p, hsa-miR-4761-3p, hsa-miR-4762-3p, hsa-miR-4762-5p, hsa-miR-4763-3p, hsa-miR-4763-5p, hsa-miR-4766-5p, hsa-miR-4768-3p, hsa-miR-4768-5p, hsa-miR-4770, hsa-miR-4772-3p, hsa-miR-4772-5p, hsa-miR-4773, hsa-miR-4774-5p, hsa-miR-4775, hsa-miR-4776-3p, hsa-miR-4778-3p, hsa-miR-4779, hsa-miR-4781-3p, hsa-miR-4782-5p, hsa-miR-4784, hsa-miR-4786-3p, hsa-miR-4786-5p, hsa-miR-4787-5p,
hsa-miR-4789-3p, hsa-miR-4789-5p, hsa-miR-4791, hsa-miR-4793-3p, hsa-miR-4793-5p, hsa-miR-4795-3p, hsa-miR-4795-5p, hsa-miR-4796-3p, hsa-miR-4797-5p, hsa-miR-4798-3p, hsa-miR-4799-5p, hsa-miR-4801, hsa-miR-4802-3p, hsa-miR-483-3p, hsa-miR-483-5p, hsa-miR-484, hsa-miR-485-5p, hsa-miR-486-3p, hsa-miR-486-5p, hsa-miR-487a-3p, hsa-miR-487b-3p, hsa-miR-488-3p, hsa-miR-489-3p, hsa-miR-490-3p, hsa-miR-490-5p,
hsa-miR-491-3p, hsa-miR-491-5p, hsa-miR-492, hsa-miR-494-3p, hsa-miR-494-5p, hsa-miR-495-3p, hsa-miR-496, hsa-miR-497-5p, hsa-miR-498-5p, hsa-miR-499a-3p, hsa-miR-499a-5p, hsa-miR-499b-3p, hsa-miR-5000-3p, hsa-miR-5000-5p, hsa-miR-5001-3p, hsa-miR-5003-5p, hsa-miR-5004-3p, hsa-miR-5004-5p, hsa-miR-5006-3p, hsa-miR-5006-5p, hsa-miR-5007-5p, hsa-miR-500a-3p, hsa-miR-500b-3p, hsa-miR-501-3p, hsa-miR-5010-3p,
hsa-miR-5011-5p, hsa-miR-502-3p, hsa-miR-503-5p, hsa-miR-504-3p, hsa-miR-504-5p, hsa-miR-5047, hsa-miR-505-3p, hsa-miR-506-3p, hsa-miR-508-5p, hsa-miR-5088-3p, hsa-miR-5089-3p, hsa-miR-5089-5p, hsa-miR-509-3-5p, hsa-miR-509-5p, hsa-miR-5090, hsa-miR-510-3p, hsa-miR-511-3p, hsa-miR-513a-3p, hsa-miR-513a-5p, hsa-miR-513b-5p, hsa-miR-513c-3p, hsa-miR-513c-5p, hsa-miR-514a-3p, hsa-miR-514a-5p, hsa-miR-514b-3p,
hsa-miR-514b-5p, hsa-miR-515-3p, hsa-miR-516a-5p, hsa-miR-516b-5p, hsa-miR-517-5p, hsa-miR-517a-3p, hsa-miR-517c-3p, hsa-miR-5186, hsa-miR-5189-5p, hsa-miR-518a-5p, hsa-miR-518c-5p, hsa-miR-518d-5p, hsa-miR-518e-5p, hsa-miR-518f-5p, hsa-miR-5190, hsa-miR-5192, hsa-miR-5193, hsa-miR-5195-3p, hsa-miR-5196-3p, hsa-miR-5196-5p, hsa-miR-5197-3p, hsa-miR-519a-3p, hsa-miR-519a-5p, hsa-miR-519b-3p, hsa-miR-519b-5p,
hsa-miR-519c-3p, hsa-miR-519c-5p, hsa-miR-519d-3p, hsa-miR-519e-3p, hsa-miR-520a-3p, hsa-miR-520a-5p, hsa-miR-520b-3p, hsa-miR-520c-3p, hsa-miR-520c-5p, hsa-miR-520d-3p, hsa-miR-520e-3p, hsa-miR-520f-5p, hsa-miR-520g-3p, hsa-miR-520g-5p, hsa-miR-520h, hsa-miR-522-3p, hsa-miR-522-5p, hsa-miR-523-5p, hsa-miR-525-5p, hsa-miR-526a-5p, hsa-miR-526b-3p, hsa-miR-527, hsa-miR-532-3p, hsa-miR-532-5p, hsa-miR-541-3p,
hsa-miR-541-5p, hsa-miR-542-3p, hsa-miR-542-5p, hsa-miR-543, hsa-miR-544a, hsa-miR-544b, hsa-miR-545-3p, hsa-miR-545-5p, hsa-miR-548a-3p, hsa-miR-548a-5p, hsa-miR-548aa, hsa-miR-548ab, hsa-miR-548ac, hsa-miR-548ad-5p, hsa-miR-548ae-3p, hsa-miR-548ae-5p, hsa-miR-548ah-3p, hsa-miR-548ah-5p, hsa-miR-548aj-3p, hsa-miR-548aj-5p, hsa-miR-548ak, hsa-miR-548am-3p, hsa-miR-548am-5p, hsa-miR-548an, hsa-miR-548ap-3p,
hsa-miR-548ap-5p, hsa-miR-548aq-3p, hsa-miR-548aq-5p, hsa-miR-548ar-3p, hsa-miR-548ar-5p, hsa-miR-548as-3p, hsa-miR-548as-5p, hsa-miR-548au-3p, hsa-miR-548au-5p, hsa-miR-548av-3p, hsa-miR-548av-5p, hsa-miR-548ay-5p, hsa-miR-548az-3p, hsa-miR-548az-5p, hsa-miR-548b-3p, hsa-miR-548b-5p, hsa-miR-548bb-3p, hsa-miR-548bb-5p, hsa-miR-548c-3p, hsa-miR-548c-5p, hsa-miR-548d-3p, hsa-miR-548d-5p, hsa-miR-548e-3p, hsa-miR-548e-5p, hsa-miR-548f-3p,
hsa-miR-548f-5p, hsa-miR-548g-3p, hsa-miR-548g-5p, hsa-miR-548h-3p, hsa-miR-548h-5p, hsa-miR-548i, hsa-miR-548j-3p, hsa-miR-548j-5p, hsa-miR-548k, hsa-miR-548l, hsa-miR-548n, hsa-miR-548o-5p, hsa-miR-548s, hsa-miR-548t-3p, hsa-miR-548t-5p, hsa-miR-548u, hsa-miR-548v, hsa-miR-548w, hsa-miR-548x-3p, hsa-miR-548x-5p, hsa-miR-548y, hsa-miR-548z, hsa-miR-549a-3p, hsa-miR-550a-3p, hsa-miR-551b-5p,
hsa-miR-552-3p, hsa-miR-552-5p, hsa-miR-556-5p, hsa-miR-5571-5p, hsa-miR-558, hsa-miR-5580-3p, hsa-miR-5581-5p, hsa-miR-5582-3p, hsa-miR-5582-5p, hsa-miR-5583-3p, hsa-miR-5585-3p, hsa-miR-5586-3p, hsa-miR-5588-3p, hsa-miR-5589-3p, hsa-miR-5589-5p, hsa-miR-559, hsa-miR-5590-3p, hsa-miR-5590-5p, hsa-miR-5591-3p, hsa-miR-562, hsa-miR-564, hsa-miR-567, hsa-miR-568, hsa-miR-5680, hsa-miR-5681a,
hsa-miR-5683, hsa-miR-5684, hsa-miR-5685, hsa-miR-5688, hsa-miR-5689, hsa-miR-569, hsa-miR-5690, hsa-miR-5691, hsa-miR-5692a, hsa-miR-5692b, hsa-miR-5692c, hsa-miR-5693, hsa-miR-5697, hsa-miR-5698, hsa-miR-570-3p, hsa-miR-5705, hsa-miR-5706, hsa-miR-572, hsa-miR-573, hsa-miR-574-3p, hsa-miR-574-5p, hsa-miR-575, hsa-miR-576-5p, hsa-miR-577, hsa-miR-5787,
hsa-miR-580-3p, hsa-miR-582-3p, hsa-miR-582-5p, hsa-miR-583, hsa-miR-584-5p, hsa-miR-585-3p, hsa-miR-588, hsa-miR-592, hsa-miR-593-5p, hsa-miR-595, hsa-miR-597-5p, hsa-miR-598-3p, hsa-miR-599, hsa-miR-600, hsa-miR-603, hsa-miR-6069, hsa-miR-607, hsa-miR-6072, hsa-miR-6073, hsa-miR-6077, hsa-miR-6079, hsa-miR-608, hsa-miR-6081, hsa-miR-6083, hsa-miR-6085,
hsa-miR-6086, hsa-miR-6088, hsa-miR-612, hsa-miR-6127, hsa-miR-6128, hsa-miR-6129, hsa-miR-613, hsa-miR-6130, hsa-miR-6132, hsa-miR-6133, hsa-miR-6134, hsa-miR-615-3p, hsa-miR-616-3p, hsa-miR-6165, hsa-miR-619-5p, hsa-miR-620, hsa-miR-622, hsa-miR-624-3p, hsa-miR-624-5p, hsa-miR-625-3p, hsa-miR-625-5p, hsa-miR-628-5p, hsa-miR-630, hsa-miR-631, hsa-miR-634,
hsa-miR-637, hsa-miR-638, hsa-miR-640, hsa-miR-642a-3p, hsa-miR-642a-5p, hsa-miR-642b-3p, hsa-miR-642b-5p, hsa-miR-646, hsa-miR-647, hsa-miR-6499-3p, hsa-miR-650, hsa-miR-6500-3p, hsa-miR-6501-5p, hsa-miR-6503-3p, hsa-miR-6504-3p, hsa-miR-6506-5p, hsa-miR-6507-5p, hsa-miR-6508-3p, hsa-miR-6509-5p, hsa-miR-651-3p, hsa-miR-651-5p, hsa-miR-6511a-5p, hsa-miR-6512-3p, hsa-miR-6513-3p, hsa-miR-6514-3p,
hsa-miR-6515-3p, hsa-miR-6515-5p, hsa-miR-6516-3p, hsa-miR-6516-5p, hsa-miR-652-3p, hsa-miR-654-3p, hsa-miR-654-5p, hsa-miR-655-5p, hsa-miR-656-3p, hsa-miR-658, hsa-miR-659-3p, hsa-miR-660-3p, hsa-miR-662, hsa-miR-663a, hsa-miR-664a-3p, hsa-miR-665, hsa-miR-668-3p, hsa-miR-670-3p, hsa-miR-671-3p, hsa-miR-671-5p, hsa-miR-6715a-3p, hsa-miR-6715b-3p, hsa-miR-6716-5p, hsa-miR-6717-5p, hsa-miR-6720-3p,
hsa-miR-6720-5p, hsa-miR-6721-5p, hsa-miR-6722-3p, hsa-miR-6726-3p, hsa-miR-6727-3p, hsa-miR-6727-5p, hsa-miR-6728-3p, hsa-miR-6729-3p, hsa-miR-6730-5p, hsa-miR-6732-3p, hsa-miR-6733-3p, hsa-miR-6733-5p, hsa-miR-6734-3p, hsa-miR-6735-5p, hsa-miR-6736-3p, hsa-miR-6736-5p, hsa-miR-6737-5p, hsa-miR-6738-3p, hsa-miR-6739-5p, hsa-miR-6740-5p, hsa-miR-6741-3p, hsa-miR-6742-3p, hsa-miR-6743-5p, hsa-miR-6744-3p, hsa-miR-6745,
hsa-miR-6746-5p, hsa-miR-6747-3p, hsa-miR-6747-5p, hsa-miR-6749-3p, hsa-miR-675-5p, hsa-miR-6750-3p, hsa-miR-6751-3p, hsa-miR-6754-3p, hsa-miR-6754-5p, hsa-miR-6755-5p, hsa-miR-6758-5p, hsa-miR-676-5p, hsa-miR-6760-3p, hsa-miR-6762-5p, hsa-miR-6763-5p, hsa-miR-6764-3p, hsa-miR-6764-5p, hsa-miR-6765-3p, hsa-miR-6765-5p, hsa-miR-6768-3p, hsa-miR-6769a-5p, hsa-miR-6769b-3p, hsa-miR-6769b-5p, hsa-miR-6770-3p, hsa-miR-6771-5p,
hsa-miR-6773-3p, hsa-miR-6775-5p, hsa-miR-6776-3p, hsa-miR-6777-3p, hsa-miR-6777-5p, hsa-miR-6778-3p, hsa-miR-6778-5p, hsa-miR-6779-5p, hsa-miR-6780a-3p, hsa-miR-6780a-5p, hsa-miR-6780b-5p, hsa-miR-6782-3p, hsa-miR-6783-3p, hsa-miR-6783-5p, hsa-miR-6785-5p, hsa-miR-6786-3p, hsa-miR-6786-5p, hsa-miR-6787-3p, hsa-miR-6787-5p, hsa-miR-6789-3p, hsa-miR-6789-5p, hsa-miR-6790-3p, hsa-miR-6791-3p, hsa-miR-6791-5p, hsa-miR-6792-3p,
hsa-miR-6792-5p, hsa-miR-6793-3p, hsa-miR-6794-3p, hsa-miR-6794-5p, hsa-miR-6797-5p, hsa-miR-6798-5p, hsa-miR-6799-5p, hsa-miR-6800-3p, hsa-miR-6802-3p, hsa-miR-6804-5p, hsa-miR-6805-3p, hsa-miR-6807-3p, hsa-miR-6807-5p, hsa-miR-6808-3p, hsa-miR-6808-5p, hsa-miR-6809-3p, hsa-miR-6809-5p, hsa-miR-6810-5p, hsa-miR-6811-3p, hsa-miR-6812-3p, hsa-miR-6812-5p, hsa-miR-6813-5p, hsa-miR-6814-5p, hsa-miR-6815-3p, hsa-miR-6816-3p,
hsa-miR-6817-3p, hsa-miR-6818-3p, hsa-miR-6819-5p, hsa-miR-6821-3p, hsa-miR-6821-5p, hsa-miR-6823-5p, hsa-miR-6824-3p, hsa-miR-6825-5p, hsa-miR-6826-5p, hsa-miR-6827-3p, hsa-miR-6827-5p, hsa-miR-6828-5p, hsa-miR-6829-3p, hsa-miR-6830-5p, hsa-miR-6831-5p, hsa-miR-6832-3p, hsa-miR-6832-5p, hsa-miR-6833-3p, hsa-miR-6833-5p, hsa-miR-6834-5p, hsa-miR-6835-3p, hsa-miR-6836-5p, hsa-miR-6837-3p, hsa-miR-6837-5p, hsa-miR-6838-3p,
hsa-miR-6838-5p, hsa-miR-6839-3p, hsa-miR-6840-3p, hsa-miR-6842-3p, hsa-miR-6843-3p, hsa-miR-6845-3p, hsa-miR-6845-5p, hsa-miR-6846-3p, hsa-miR-6847-3p, hsa-miR-6847-5p, hsa-miR-6848-3p, hsa-miR-6849-3p, hsa-miR-6850-3p, hsa-miR-6851-5p, hsa-miR-6852-5p, hsa-miR-6853-5p, hsa-miR-6855-3p, hsa-miR-6855-5p, hsa-miR-6856-5p, hsa-miR-6857-5p, hsa-miR-6858-3p, hsa-miR-6858-5p, hsa-miR-6859-3p, hsa-miR-6859-5p, hsa-miR-6860,
hsa-miR-6862-5p, hsa-miR-6864-3p, hsa-miR-6866-3p, hsa-miR-6866-5p, hsa-miR-6867-3p, hsa-miR-6867-5p, hsa-miR-6869-5p, hsa-miR-6870-3p, hsa-miR-6870-5p, hsa-miR-6871-5p, hsa-miR-6873-3p, hsa-miR-6873-5p, hsa-miR-6875-3p, hsa-miR-6875-5p, hsa-miR-6876-5p, hsa-miR-6877-5p, hsa-miR-6879-3p, hsa-miR-6879-5p, hsa-miR-6880-5p, hsa-miR-6881-3p, hsa-miR-6881-5p, hsa-miR-6883-3p, hsa-miR-6883-5p, hsa-miR-6884-5p, hsa-miR-6885-3p,
hsa-miR-6886-3p, hsa-miR-6887-3p, hsa-miR-6888-5p, hsa-miR-6890-3p, hsa-miR-6890-5p, hsa-miR-6891-3p, hsa-miR-6891-5p, hsa-miR-6893-3p, hsa-miR-6893-5p, hsa-miR-6894-3p, hsa-miR-6894-5p, hsa-miR-6895-5p, hsa-miR-7-1-3p, hsa-miR-7-2-3p, hsa-miR-7-5p, hsa-miR-708-3p, hsa-miR-708-5p, hsa-miR-7106-5p, hsa-miR-7108-3p, hsa-miR-7109-3p, hsa-miR-711, hsa-miR-7110-3p, hsa-miR-7111-3p, hsa-miR-7111-5p, hsa-miR-7113-3p,
hsa-miR-7114-5p, hsa-miR-7151-3p, hsa-miR-7152-5p, hsa-miR-7154-3p, hsa-miR-7154-5p, hsa-miR-7155-5p, hsa-miR-7156-3p, hsa-miR-7156-5p, hsa-miR-7157-5p, hsa-miR-7159-5p, hsa-miR-7160-5p, hsa-miR-7161-5p, hsa-miR-7162-3p, hsa-miR-718, hsa-miR-744-3p, hsa-miR-744-5p, hsa-miR-759, hsa-miR-760, hsa-miR-764, hsa-miR-765, hsa-miR-766-3p, hsa-miR-766-5p, hsa-miR-767-5p, hsa-miR-769-3p, hsa-miR-769-5p,
hsa-miR-7703, hsa-miR-7843-3p, hsa-miR-7843-5p, hsa-miR-7845-5p, hsa-miR-7847-3p, hsa-miR-7848-3p, hsa-miR-7851-3p, hsa-miR-7853-5p, hsa-miR-7854-3p, hsa-miR-7856-5p, hsa-miR-7973, hsa-miR-7977, hsa-miR-8052, hsa-miR-8053, hsa-miR-8054, hsa-miR-8060, hsa-miR-8063, hsa-miR-8065, hsa-miR-8068, hsa-miR-8069, hsa-miR-8073, hsa-miR-8075, hsa-miR-8076, hsa-miR-8077, hsa-miR-8082,
hsa-miR-8084, hsa-miR-8086, hsa-miR-8087, hsa-miR-8485, hsa-miR-873-3p, hsa-miR-873-5p, hsa-miR-874-3p, hsa-miR-875-3p, hsa-miR-875-5p, hsa-miR-877-3p, hsa-miR-877-5p, hsa-miR-885-5p, hsa-miR-887-3p, hsa-miR-888-3p, hsa-miR-889-3p, hsa-miR-890, hsa-miR-891a-3p, hsa-miR-892b, hsa-miR-9-3p, hsa-miR-9-5p, hsa-miR-922, hsa-miR-924, hsa-miR-92a-2-5p, hsa-miR-92a-3p, hsa-miR-92b-3p,
hsa-miR-92b-5p, hsa-miR-93-3p, hsa-miR-93-5p, hsa-miR-935, hsa-miR-938, hsa-miR-939-3p, hsa-miR-939-5p, hsa-miR-940, hsa-miR-942-5p, hsa-miR-944, hsa-miR-95-5p, hsa-miR-9500, hsa-miR-96-3p, hsa-miR-96-5p, hsa-miR-98-3p, hsa-miR-98-5p, hsa-miR-99a-5p, hsa-miR-99b-3p, hsa-miR-99b-5p

microRNA set: Phospholipase D signaling pathway
